Organism: Homo sapiens
Source: DisGeNET, all sources
Class: Congenital Abnormality

Score 0.1 to 0.3 (92):
ALX3, ATRX, BBS1, BBS2, BBS4, BMPR1B, CCND2, COL2A1, DHCR7, MEGF8, EVC, GPC4, FLNA, GPC3, GLI2, GLI3, HOXA13, LBR, MT-ATP6, NEK1, NPHP1, PDE6D, PIK3R2, SC5D, SHH,
TBX3, TGFBR1, WNT7A, ZNF141, MKKS, GDF5, OFD1, PLAA, IFT140, AKT3, CD96, SDCCAG8, IFT27, TRIM32, RPGRIP1L, SETBP1, TCTN3, IFT172, B9D1, BBS9, WDPCP, TMEM216, MBTPS2, DYNC2LI1, SUFU,
RAB23, TMCO1, LZTFL1, MKS1, DYNC2I1, CEP55, BBS7, INPP5E, RPGRIP1, WDR35, CC2D2A, IFT80, WDR19, SMOC1, LMBR1, PORCN, CCDC28B, TMEM231, DYNC2H1, BBS10, TTC21B, CSPP1, TCTN2, CEP290, B9D2,
CLPB, DDX59, ARL6, TMEM107, DYNC2I2, TMEM67, BBIP1, TTC8, BBS5, EVC2, CIBAR1, CEP120, CFAP418, BBS12, HYLS1, KIF7, BHLHA9

Disease: Ulnar polydactyly of fingers
UMLS: C0431904
